Gene list: SIRT6
Organism: Homo sapiens
Source: Harmonizome dataset ENCODE Transcription Factor Targets (part 1 of 3)
Set type: transcription factor
Association: target gene-transcription factor associations by binding of transcription factor near transcription start site of gene
Measurement: transcription factor DNA-binding by ChIP-seq
sirtuin 6. This gene encodes a member of the sirtuin family of proteins, homologs to the yeast Sir2 protein. Members of the sirtuin family are characterized by a sirtuin core domain and grouped into four classes. The functions of human sirtuins have not yet been determined; however, yeast sirtuin proteins are known to regulate epigenetic gene silencing and suppress recombination of rDNA. Studies suggest that the human sirtuins may function as intracellular regulatory proteins with mono-ADP-ribosyltransferase activity. The protein encoded by this gene is included in class IV of the sirtuin family. Alternative splicing results in multiple transcript variants.[provided by RefSeq, Jul 2010] (NCBI Entrez Gene Database, 51548)
Link: http://www.ncbi.nlm.nih.gov/gene/51548

Genes (8095):
C2CD5, MTFP1, NIF3L1, CWC15, RSRP1, SMARCD2, RABGGTB, SIRT6, TCF7L1, PGM2L1, WDR25, NANOS3, CDK19, SNORD56, PAN2, SMIM14, KRTAP11-1, ARRDC3, KLHL27, RHEBL1, ANO10, SKP1, KANSL2, UTP11, MTARC2,
SNORA68, SCARF2, MTDH, TRIQK, DNAJC16, PPP1R12A, FUT4, DDX3X, PPIH, GSTP1, INTS9, DNM2, SLC9B1, SNORD27, MED23, PRCP, IRX2, FBXW4, CCNE2, KIAA1217, EZH1, SLC39A14, H2BC4, LOC731424, WDR81,
SNX1, BLZF1, PSMB4, GALK1, MYL12A, PPIA, AIRIM, LRP5L, NDUFA13, YTHDF1, DEK, NDRG3, MIRLET7D, THAP8, ZNF35, RPGRIP1L, CEP85L, DCAF17, UBIAD1, AGPAT3, MPO, IFT46, DNAJC5, MIR4311, SF1,
PSD2, PARN, KCTD10, ZNF395, SH3GL3, NCOA4, RRS1, CC2D1A, HTR2A, ZMYM4, AAMDC, ALDH2, SNORA71D, WDR4, NANS, NUDT19, SST, ZNF837, ZNF432, SPACA6, MAP3K20, ZAR1, CLCN7, ENDOD1, CFAP184,
ETV5, CANT1, TFEB, IL23A, RPL7, RINT1, MECOM, USPL1, HECTD4, EED, IL11RA, MMS19, MYB, ALS2CL, MIR4761, HIGD2A, PTPN12, TRAFD1, CENPO, NT5M, EPCIP-AS1, WNK3, GOSR2, SETDB1, COQ3,
CMC2, SNORD103B, INTS7, LOC729506, H2BC14, HAPSTR1, ZNRF3, CEP15, RNF130, NEK7, GPR4, MIR4738, ZCCHC7, NKAIN1, SLC35F4, SLC16A1, CNPPD1, DBN1, LPIN2, MPZL1, ESPL1, DKKL1, MTFMT, FARP2, PPP3CB,
DRG2, MAGEA12, AQR, CFAP58, SCAP, BMP1, COX5A, GPATCH2L, RAB11A, LOC100131655, MAP3K7, ITFG1, TMEM126A, JKAMP, CCNDBP1, ESYT2, BACH1, TMEM184C, SCNM1, AGPS, SLC27A4, BLOC1S2, HIF1AN, ELMOD3, CDR2L,
CBFB, CHRNA9, HMGCS1, ZNF41, SS18, EPPK1, PI4K2B, EDEM2, BMP3, ADAMTS3, EEIG2, EIF4EBP3, STX16-NPEPL1, ZMYND12, YIPF2, CEP57, DDB2, MTERF3, GABPB1-IT1, NID1, TM9SF4, SMARCE1, LOC221122, ODF2, MCTS2,
VANGL1, SMIM19, VIM, ZNF346, CCDC88A, FLOT2, EIF2S3, GNAQ, VPS9D1, NUP37, PFN1, JADE2, TMEM59, E4F1, CCM2, ZDHHC6, ACD, TACR1, KCNN1, HTR3A, TRIP11, CD320, GOT1L1, ZNF718, CXCL3,
RPLP0P2, SMIM15, PDXK, NDUFC2, C8orf33, GFOD1, NSMAF, NME6, CYCS, LCMT2, ABTB1, SLC25A5, TRAPPC2B, IL17REL, SLF1, SUMO1, LGALS12, ALKAL1, RAD51L3-RFFL, CMTM4, EXOC3-AS1, GFM2, MAP4K5, PGAM2, LRAT,
SYS1, SNORA10, S100A13, SDC3, ALG9, ESRRA, OVCA2, AMN1, ZNF430, RIC8B, RBM39, VAV2, HEY1, SEMA6C, NDUFA3, HSPA5, EEF1G, GUCA1A, LY75-CD302, CLPB, PMF1-BGLAP, SLC25A36, NDUFB5, MAP2K5, ID4,
TIA1, GRM4, TRIM25, UMPS, PIAS2, NGLY1, RAD21-AS1, COL4A1, PSMD13, APOM, ENO4, SDSL, XKR9, MIR4304, ZNF396, MIR636, TEP1, PLEKHM2, CENPH, HMG20A, VPS36, MKRN1, SNX13, RANBP10, CDK12,
HM13, BTBD6, TRRAP, TRIAP1, ENTPD4, DPH7, ZNF670, PPARD, MIR1226, NDUFV3, SCTR, PHTF2, ITM2A, SRPK2, EPM2AIP1, PCBP1, MIR2276, CAMTA1, ZNF414, IMMP1L, ZNF148, KCNJ4, CBY3, AP2S1, KCTD8,
FUBP1, ATP6V1B2, WNT9A, TMEM91, BATF2, BAGE3, MICU1, ZNF507, PLPP1, CDC6, INO80E, PDGFD, ST20, B2M, RPRD1B, SMC1A, SPATA33, TFCP2, NUP160, MPPE1, MIR4690, MRPS27, RMRP, PTEN, CHAF1B,
KDM8, OR4D5, SIAH1, IFNK, RBBP5, TMED8, SHISAL2A, SH2B3, MYH9, TTC14, ZNF710, C8G, ELP4, TKT, PGLYRP1, ATP6V0D1, EMP1, GDE1, PRPF6, LOC100506083, DCBLD1, BZW2, TBX15, PARP4, CCL2,
WDR45B, H3C7, LENG9, PHKB, FAHD1, MIR1-2, ST7-AS2, LARS1, TALDO1, MIR22HG, POLR2K, FKBPL, TBC1D22B, FANCF, CHRAC1, ISOC1, ARL8B, RABGGTA, ACP2, CFAP68, POT1, MTERF1, EEF1AKMT3, ZNF568, NXF1,
HDAC2, RAB2B, STRAP, GOLGA1, ST7-OT4, CBLL1, GRHL2, LAP3, BIN2, MIR125A, MAPT, ARF6, WFDC3, SOX7, PITPNB, SPIB, SNORD116-11, SMCO4, PCK2, GIN1, MTNAP1, ZZZ3, DNAH10, WWC3, MTCL1,
NTF3, RAD51, MRPL35, SUSD2, PROP1, GPAT4, TGFB1, ZNF674, FNDC4, ATF2, BUD23, AK2, NSRP1, DOLPP1, PRTFDC1, RNH1, CCNB2, ST7, ANXA11, CRNDE, HMGN1, ABCA5, TNFRSF6B, INO80D, SLC12A6,
TBC1D5, SNORA62, VPS13B, MARCHF7, POFUT1, SOX12, NT5DC3, DDX3Y, PSMA3-AS1, ALG5, MIR933, FAM76A, MIR3199-2, GATB, PPIL4, SEPHS1, ACTMAP, NOLC1, ZMYM6, RPL12, SPATA6L, GGT7, MIF4GD, PDE7A, TCL1B,
NUCB2, IFT74, SEC61A1, CCDC28A, MSRA, COMMD8, CDIN1, ZC4H2, MDH2, IGBP1P1, ZSCAN9, WDR44, ZNF100, ESD, APEX2, FAN1, ZNRF1, DCHS1, RNF138, ISY1-RAB43, TBL2, DENND1B, ZKSCAN4, YIPF3, OGFOD3,
ZNF263, ADH5, SNORD99, PDRG1, SNORD57, YEATS2, CCT3, PLA2G1B, STAU1, TMT1B, CTNNB1, GJD3, DSCAML1, C9orf78, KIDINS220, PROSER3, SLC15A4, PNKP, RETREG2, ACSL3, ANKRD52, HNRNPR, PRDM10-DT, AKAP11, DYRK1A,
FKBP14, TSC22D1, EIF4A3, DTNB, TMEM237, DARS2, ACIN1, AKIRIN1, BCAT1, IFFO1, LRRC49, SEC16A, PRORP, SEPT5-GP1BB, DDX5, TASOR, ATP2A2, SERTAD3, SUPV3L1, SUGT1, PCDH20, BEST2, ZFYVE19, SCFD2, DBF4B,
CPNE9, ICAM5, ODR4, MIR4707, HNRNPUL1, METTL25, AFG1L, LRFN5, AIRE, VEZF1, MECR, MIR3615, PTBP3, SLC22A3, CA5B, SLC4A1, SNORA6, LENG8, ZC3H15, TCEANC2, RRM1, CHCHD5, RPLP0, ACTG1, CTNND2,
IMPA2, THNSL1, AGPAT2, ZNF70, LOC100131564, EMB, ADAMTS7, RAP2B, AFG3L1P, VHL, CCDC12, TMEM35A, APEX1, C6orf89, CPEB2, IRF2BP2, KHSRP, ZNF808, RNF115, F2R, GTSF1, NMRAL1, ANKRD50, TTC9B, TMEM161A,
ASH2L, RLIM, HIBCH, NPAS4, LSM3, TRUB2, GTF2F1, POC1A, RSPH9, YLPM1, ULK4, SNORA81, EZH2, CD63, SNX33, FDPS, PBLD, ZNF408, GLO1, CEP135, MIR939, PSMD6, CIAO2A, WASHC5, HBQ1,
MIR101-2, ANKRD27, NAA60, ORMDL3, HDAC3, C1GALT1, DHRS4-AS1, KLC1, UBN1, STARD7, IER5, MRPL51, DZIP1, MCEE, PCCB, POU2F1, ZNF593, TBC1D7, DDR2, ZBED11, DUSP14, MIR3911, BRME1, SRSF4, ADAM10,
ITM2B, CPQ, NELFA, RNF167, MTR, CUL7, PCBP2, TSLIG1, DYNC2I1, MTMR1, ZNF530, H2BC15, RPL26L1, MRPS12, PHGDH, MIR4534, POLR2M, SNORD52, RAB33B, RCN2, DLD, MRRF, ZC3H8, SPTSSA, ARG2,
FNBP4, CTDSP1, ZNF449, PPME1, SEZ6L, NDUFS5, H4C8, SLBP, FGF5, MIR3189, INAFM1, SPIRE2, MRPS34, SEC61B, DDX56, HIRA, MIR4453, EIF2A, MIR3925, NME1-NME2, CMTM3, ABCC4, ZNF135, BAG4, GNGT2,
LYSMD3, PPP6R1, EPCIP, ROPN1L, WDR11, ZNF616, SNORD117, PIH1D1, SSPOP, AIP, RBFA, CCDC174, GLIS2, WDR33, NKAPD1, NDUFB3, SPECC1L, NSMF, WASHC3, TPGS1, EFNA5, CADPS2, AVPR1A, CHRNB4, MAD2L1,
COG7, AEBP1, PPRC1, CENPK, STRBP, ZNF776, KIF13A, KPNA4, HIGD1A, LCN15, TBPL1, SAMD13, COQ10B, AK7, PCOLCE2, BEAN1, GMCL1, TRAPPC6A, KIF15, TFG, PPIL1, LOC374443, PRX, LETMD1, ATRAID,
PAN3-AS1, ERI2, SH2D7, STX16, FXYD7, MIR19B1, RNPEPL1, SLC25A24, RGS5, AMIGO3, NAT9, LRRC8D, UBE2K, ZNF577, APLP2, FOXJ3, DNAJC5G, ASCC1, ARID3B, CMPK1, NFAM1, COG4, CFAP36, MIR4285, C5orf15,
THUMPD3, TRIM59, GPATCH11, KANK2, C5orf24, MIR2861, AKAP9, MIR3620, PNMT, HEATR6, DLX3, QPRT, COX7A2L, B4GALT5, NDUFA1, AFTPH, COPB2, CEACAM1, C11orf86, MIR4449, BCAS2, SHMT1, MIR4746, CCDC157, LLPH,
PRDM4, GSX2, DPYSL5, RAB8A, SNORD68, RPS6, FKBP3, MIR4467, MTTP, NUP54, NPAT, PGGT1B, DAG1, FREY1, PDCL, CCDC184, SETD4, CSE1L, MAP3K8, MEGF11, ATP1B3, ITGB3BP, CFAP20, NEK5, ZNF253,
ZNF391, ANKRD39, NDUFAF3, NME3, RSL1D1, TRMT112, TSEN54, H2BC26, YARS1, KATNB1, SLCO4C1, ZNF274, BTG1, PIGO, CDK5RAP3, DDX17, NDUFB6, PNPLA2, UBR7, LCN2, ECE2, TRPM7, MIR548Z, TBC1D23, FEZ1,
PATL1, MRPL47, TUG1, EIF3D, PLAA, DOC2GP, PER1, ALG13, ADAMTS8, NUDC, LOC157273, ACTR2, FTSJ3, RPL21, MSRB1, CCNJ, NMUR1, FNBP1, LOC283440, ZNF165, REXO4, KRTAP3-1, ERLEC1, BBS10, SLC5A2,
RALGDS, LCORL, CRAT, EXOSC2, ZNF833P, HEATR5B, NEO1, MIGA2, CMTR2, MBLAC2, RAB11FIP1, ZNF830, ZSCAN10, ZNF8, TAX1BP1, EGR3, MIR17, ATOSA, ATP13A1, DHRS13, FBXO7, ZNF639, MYH7B, TGFB2, TSNARE1,
DDB1, TSPOAP1, DVL2, BBS1, CERCAM, BSPRY, DHCR7, ADAMTS15, GABARAPL2, MED15, LIN9, NOP14-AS1, ZSCAN25, HUS1, TOB1, MEX3C, GPR179, HILPDA, EGR1, MIR4530, AP1M1, TUBGCP6, UBAC2, PPA1, PEX39,
DDX21, MPND, SCUBE3, CDK5R1, ATF5, TUBB2B, TAGLN, BCL11B, KCTD3, PSMA4, UGDH, CLASP1, ART5, PPFIA3, OTUD5, THRAP3, RPL30, LSM6, SCFD1, MESD, PRDX1, RPRD1A, NPHP4, HNRNPK, P2RY1,
DYNC1H1, CRMA, PEX13, ARHGAP21, SNORA5A, CPD, PWP1, ALKBH4, NMBR, SPATA32, MASTL, PSMC4, HELLS, FCF1, KDELR1, CTCF, TPTEP1, BCKDHA, VPS26A, HARBI1, TRIM44, NUP155, LAMB2, EMC1, ARHGAP45,
NTPCR, LPCAT4, CALCOCO1, MIR3936HG, MIR4697, DMXL1, CD68, MAP1LC3B2, EXOSC10, URB1-DT, CCDC124, PIP4P1, SNORA78, MRFAP1L1, SGMS1, RABEP2, ARPC2, TRERF1, SNORA50C, ILRUN, PNPLA4, NUDT3, DCTN4, ACTR3B, SC5D,
RAB6A, ST7-AS1, DROSHA, MRPL41, KBTBD3, FBXL14, CRADD, RAD9A, GPR108, NRN1L, SF3B1, ABI3, LUC7L2, NUP210L, PDCD6IP, SNORD115-10, WIPF2, SAMD15, PIGM, NOL4, C3orf38, HEPN1, DUSP18, XBP1, ARL6IP4,
ZMPSTE24, BORCS7, FAM43A, CAV1, HKDC1, SFR1, ZNF793, FTL, FDX2, ATP6V0E1, HMBOX1, MIR4633, TBCB, HAUS3, HIGD2B, HACL1, CORO6, UBXN11, NEFM, NDUFB9, SENP1, SPRY2, HAUS7, NME4, SORD,
METTL4, SH3GLB1, AKR1E2, MINDY2, RCC1L, USP36, TSGA10IP, CCNK, YOD1, IZUMO1, WRN, MAP3K4, POLR1A, ANKRD42, GGA2, TTK, IPMK, SNORA36A, DYNC1LI1, CDCA5, CDC14B, MCM6, ACTN4, SLX4IP, SLC9A6,
EDDM3A, RAB25, PGPEP1, TOPORS, ATP6V1E1, SNRPB, IRF6, CENPQ, GINS3, UBQLN2, SYT9, NDUFB1, TRAPPC6B, CCDC90B, C6orf52, EPG5, RAN, OGDH, PRR15, MRPL11, DYNLT2B, NFYC, WSCD1, ZKSCAN1, LRP2BP,
TMEM35B, CCDC148, SLC25A18, METTL8, LOC653486, NDUFS1, PPCS, CREB1, C9orf72, SMC3, TERC, CREBZF, HBZ, OTX1, SNORA5B, DDX19A, RPL39, SYT15, LLGL1, COX16, DPM1, SERPINB1, TET1, MAP3K10, PPP1R3D,
DDX19B, SLC6A15, MIR182, MYO1E, NSFL1C, SERBP1, ZSCAN12, SNORD12C, PTPN3, DPY30, TIAL1, ZMIZ2, ZNF841, MORF4L2, ACYP2, HPS6, TNFSF9, USP38, RAB18, MIR29A, SEPTIN11, TIMM8B, KRAS, RBM43, LOC100131289,
S100Z, LSM1, F2RL1, BCS1L, VCPKMT, RASSF9, MARK1, SSU72, ARL2-SNX15, ZMAT2, STXBP1, C10orf95, LASP1, LOC93622, TAF13, CCDC159, TAF5, EPS15, RNF144B, LEKR1, MAP3K13, DDX28, BCL2L13, CATSPERQ, CRISPLD2,
CARD9, SUMO2, LUC7L3, MIR491, KRCC1, BTBD9, CKLF, KPNA6, DNAH6, UBE3B, SLC1A5, MYD88, DCUN1D3, BOD1L1, SNORA28, INTS13, TRMO, EPAS1, MTF2, FUT8, KCNRG, UBQLN1, BAMBI, MRPL28, SLC13A2,
ITPR3, ZNF597, CD7, RARG, SNX25, RRP1, PARPBP, UBTD1, MZT2B, DOHH, FCER1G, ARPP19, SP3, MMP14, DHX36, MIR4769, GAN, EIF2S2, TRPM6, RPP38-DT, SNORD82, BTD, MIR4781, GPR21, ATP5F1C,
CAVIN1, EMG1, ERCC1, ARMC5, GTF2A1, CRK, PRORSD1P, GEN1, NUDT2, TEX10, CNPY3, FUZ, C8orf76, DCC, BOLA3-DT, UFSP1, HAMP, PTP4A2, PCMTD1, ARID1A, FBXO24, AKT2, PLEKHG4, RAB3IL1, FIZ1,
SLC2A3, SFXN2, PDXDC1, EFCAB6, ITPKC, TMEM267, COPRS, MIR7-3, KDM2B, PRPH, SNORA5C, AP5Z1, CALM2, PIBF1, YIF1B, LOC100270746, GTPBP3, PPP3CA, PFAS, H2BC17, TELO2, KAT6B, ZNF660, FANCE, SP1,
PRKACA, PPM1B, CUTC, MDM4, PPP1R14B, SEPHS2, FAM50B, MAPK14, TXN, ZNF547, NDUFC1, UBA52, ANGPTL7, JMJD1C, BCCIP, PTPN7, NHERF1, SPTSSB, PIAS1, TOP2A, ZNF221, NAA15, IL20RB, ZNF444, CCDC71,
FBXO22, ANKRD37, RAB13, CA14, FANCC, EIF4G2, VRK2, CIBAR2, IRX2-DT, GJD2, NOL12, ASB1, SLC35E3, GDNF, POU3F4, PAK1IP1, HNRNPH3, RFXANK, ZBTB49, PTK2, SLC5A1, VWA8, FAM117B, MRGPRX1, ZNF101,
CHURC1-FNTB, TMEM131, DTYMK, LOC646862, TUBA1A, RAB28, THUMPD2, COL16A1, CSMD2, DVL3, RCOR2, ACADS, VSTM4, TEX38, ISL2, PDCD2L, DNAJC30, SUGP2, CENPU, DRG1, SYNE4, CA13, KCNE3, MEF2B, GAB2,
CDC7, XRCC6, TMEM9B, HPX, PEX11B, LIG4, MARCHF6, MCM3AP-AS1, OSGIN2, SBK1, YPEL1, H3C1, TMEM213, MARCHF1, GIMAP8, PAFAH1B2, TMEM229B, PFKM, OTUB1, SETMAR, MATN1, HNRNPDL, WDR73, RPL24, TAF1D,
POLD1, NANOS1, HTR1E, C20orf203, ZSCAN2, ATP5MC3, CCSER1, OLA1, GBA1LP, CAHM, FER, COL6A1, ACTN3, EXOSC6, WEE2, PRELID1, PPA2, ECD, PHAF1, TMEM205, SLC30A9, DNAJA2, MIR4646, RPS20, STRADA,
SP7, MBNL2, CCDC78, TMEM79, ATRX, UBE2V1, TNIK, MIR124-1, KIFAP3, PRKCB, PHF10, ABHD14B, YIPF5, B4GALNT4, TMEM68, RIBC1, MOB3C, RNF6, ZC2HC1C, SIPA1L3, CRHR2, ZWILCH, SLC35B2, MIR4647, HSPA8,
ENTPD3-AS1, POU4F1, TEX261, PRPF40B, HIPK2, CHMP1A, ERGIC3, TOMM70, POLR2G, RAD51AP1, FGGY, MIR365A, ESS2, DHX15, MIR4737, CYP20A1, FAM124A, H4C6, VPS25, GLMN, ABCB9, DMAP1, PPT1, EREG, GDPD3,
ALMS1, LPAR2, ARHGEF17, UPP1, DKFZP434J0226, NRIP2, POLDIP3, FAT4, RPL27A, UBE2Q1, UBP1, MRPS11, SDAD1, TRPC4, UBE3A, MRPL40, FGFR4, LOC729911, BDKRB2, CXXC1, FAM149B1, SNAP29, UBE2L3, OSGIN1, USP12,
MED18, AQP11, DYNC2I2, GCLC, SLC9B2, HLTF, CYB5D1, LRPPRC, VTN, FAM178B, MTMR9, GSX1, BHLHE40, XIAP, CRTAP, LRRC4, CHST3, MEF2A, LOC256880, GCNT2, HDAC1, HERC5, RIMOC1, SNORD31, RABL6,
JPT2, FLVCR1, RP9P, TMC4, MIR4523, ACAT1, OR52A1, JMJD6, PQBP1, WBP1L, SERTAD2, FAM162A, GSK3A, SLC25A1, TLCD1, SREK1, IFT52, RNF181, CHRNA5, TMED2, ITSN2, GPT2, MIR150, HBS1L, FBXO39,
RUSF1, MAMSTR, PIK3R3, CENPN, SECISBP2L, PHIP, LINC00852, SPOP, KCNG4, MIR4453HG, LNX2, USP46, CNOT7, MED22, SLC30A3, LOC728613, H2BC11, CZIB, ARHGAP26, KDSR, RPL7L1, KLHDC10, KRTAP12-1, TRIM68, PGCKA1,
DNAAF19, MIS18A, TMEM106C, HEXA-AS1, ZNF252P-AS1, ARFGAP2, YWHAZ, NUP50, STX12, CLEC11A, UBAP2L, KNOP1, SCGB1C1, MIR4461, ADD2, ING2, ZNF582, PNRC2, NDUFA8, VPS13A, LRFN1, SNAPC2, C11orf71, MRE11, VKORC1,
CAND1, TOP1MT, SLC10A3, PABPC1L, CMAS, MYOG, EPC2, RNF8, TRAPPC2, ARK2C, HADHB, PGK1, SH3BGRL3, SYAP1, HDAC10, SMIM20, PIK3C3, CALCOCO2, FAM120B, ROR2, PPP2R2A, TSNAXIP1, NNT, EID1, SLC25A5-AS1,
ALDH4A1, LTAP1, NIPSNAP3A, HSD17B4, BRD9, DAD1, ZNF655, MRPL58, ZNF622, OXLD1, NAMPT, SMPDL3A, CCNT2, FBXO36, MIR3529, NCEH1, RPS24, MIER2, ZNF121, BIN3, MAGED2, SNORA21, CSNK1G3, SLC30A5, TOGARAM2,
ORC3, DPP8, C2CD4B, KLHL36, MIR21, EXOC7, CFAP251, ZNF451, SMTN, GSTO1, VPS26C, DNAJC17, STIMATE-MUSTN1, GANAB, FOXA2, GFOD2, ERO1B, NUCLEOLIN, PYGO2, CASP3, IK, FAM217B, BFSP1, DGCR11, ZNF615,
NPB, BRIX1, TM7SF3, CSTF3, DSCR4, INSIG2, CASC15, MIR148A, MOB3B, MIR18A, SBF2, GLCCI1, TMEM167A, PPIG, TDP2, BIRC5, MLEC, PHC1, UBALD1, ALKBH2, VMP1, GALM, RHBDL2, MIR185, B4GALT3,
SIRT3, ADAMTSL3, GMIP, VPS16, CNST, F11R, POFUT3, ABCA1, FBXW2, NOP58, RAB38, GP6, SPRED1, H3C13, TMEM186, CLASRP, ARHGAP23, PIF1, SFXN3, PRR22, NFKBIB, INHBB, YWHAG, ZNF440, SUCO,
AOC2, SMIM26, ARHGAP1, HARS1, CDKL3, KLHDC9, CHMP3, SUGCT, EPC1, RMC1, FDX1, HLCS, CCDC6, SNORD83B, SUV39H2, GALNT4, FAM13B, METRNL, SPATA13, HEATR5A, MZT1, DENND1A, TSLP, SLIRP, ATP5MC2,
BICD2, NME2, AP1AR, BICDL3P, SNORD43, PTDSS1, DCAF15, GPATCH3, MIR144, PRKAR1B, HDDC2, XPO5, MIR4515, FLJ36000, DHCR24, SMC4, GART, PMS2P4, RBIS, NDUFA5, PURB, ACVR2B, DAPK3, NLRX1, ROBO2,
CLK4, PKIB, CCDC32, MIR205, TIPARP, MIR92A1, GET4, ZNF426, PCLO, RND2, SCAMP2, SPACA9, HACD4, VSIG10, CDC45, DSTN, P2RX6P, TBC1D3F, EEF1AKMT2, ANKHD1, HSPH1, C11orf65, EIF4H, GUSBP5, TBCCD1,
MSL1, TMEM33, ZNF703, RNU11, RBM15, USP35, RPSA, RHOH, AKAP1, FARSA, KPTN, RHNO1, OGA, GTF2B, BCL7A, CYTH3, MAN2A2, PLS1, HAL, ZDHHC21, ANKRD63, METTL2B, TFB1M, H4C13, CEP290,
ALX1, ADAM1A, C1orf216, FABP3, RSPH1, OVOL2, GHRLOS, MCM5, FAM229B, RPL8, THOC1, HSH2D, KHK, GAL3ST4, ZNF770, S100PBP, UBC, MTIF3, USP42, TBL1X, RECQL5, ZNF223, RAB10, RPL27, ODAD1,
BLVRB, TEKTIP1, PIGZ, RBM22, RTL4, ANKRD2, SZRD1, DELE1, ZNF777, SLC43A3, RO60, MIR1538, DDX50, ZNF398, WDFY3-AS2, ABCE1, CALM1, SLC30A6, CYYR1, RPS3, SPC25, CLEC4G, SCRN3, MPDU1, MIR4728,
NECAP2, COMMD7, CC2D1B, SLC25A32, MDM2, UBR2, SPCS2, ZNF805, FMC1, THBS3, ANO8, ZNF169, MBTPS2, CDHR3, SCARNA2, FERRY3, SLC39A2, PSMD3, RBM23, TMEM272, FBXW11, CNOT4, ANKMY2, DLEU7, ASMTL-AS1,
SNORD24, ACOX1, SLC22A5, ZBED8, TMEM38B, FNTB, METAP2, ENTREP3, UNC119B, ARHGAP5-AS1, TRAM1, PDE12, RABEPK, SHMT2, EI24, SCARB1, SUOX, DCDC1, LCN12, PACRGL, ASNS, SPTLC2, SNX9, CHERP, RPP38,
JAKMIP1, ARFIP1, PCNT, SAP30, SNORD38A, STOML2, MARVELD2, ZFP37, TJAP1, TIGD4, ANKRD28, SCO1, CRKL, TSG101, FGD6, GRB2, PLK1, NALF1, ACTR1A, FBXW5, CYB561A3, PITPNA, CKLF-CMTM1, POLG2, POLH,
LANCL2, TUBGCP5, CYB5R4, CDC42EP1, ACAA1, EIF2D, MPP4, NAP1L1, LEAP2, SYP, GLA, CISD1, GPM6A, H2AC18, MIR4692, CMTR1, RAB7A, CTBS, AMD1, RLBP1, DRC10, USF1, THEM4, CENPT, NUP153,
RBM3, VPS35, MINPP1, C10orf71, RHOA, TOPBP1, HSP90AB1, SEPTIN6, ALDH1B1, AP3M2, LOC100507634, PTGER2, ZBTB1, GPBP1L1, TTF1, ZNF561, CDK5, PRRC2C, MIR4513, RAB14, BBOF1, UBA1, TERF2IP, NUDCD1, MEGF10,
YME1L1, PEAK1, CD2BP2, TFB2M, CSTF2, PTP4A1, ZNHIT3, WHRN, RPS6KA1, KLHDC2, TSPAN3, SYNJ2BP-COX16, STARD8, GSTK1, DLL3, ZNF33A, FASTKD1, SCRIB, FBXL5, RNPEP, RBM19, SHOX, SNORD88A, EOLA1, MAL2,
MTHFSD, PSPH, COX18, TMEM53, APLNR, FHIP1A, ZNF684, CENPE, MIR4756, ATP23, H2AC4, FASTKD5, GPAM, LOC285484, TMEM131L, VPS13D, PLAC4, EEF1AKMT1, IRAK1, HAUS4, SLC25A33, BBIP1, HAPLN1, MIR24-2, DAPK1,
LOC644145, NKX2-2, PSMC2, MIR126, CARF, PTGES3, NHLRC2, SAP30BP, RPH3A, STAT3, TSTD2, SLF2, AP4S1, MEMO1, YTHDC2, SERGEF, XTBD1, ZNF502, USP27X, MAU2, SIRT5, PTPN2, IKZF5, CLDN1, ANXA7,
SCARNA17, CYP4V2, ZSWIM3, ASCC3, MIR4733, TMEM242, NUDT21, PMS1, REV3L, BCL3, MIR27A, ERCC6L2, SLC27A6, ATP5PO, ZFAND4, COL21A1, EMCN, ZSCAN22, PAGR1, LARP7, SOCS1, MAP4K2, NLGN4Y, GABRA5, DEPDC5,
SSTR1, SCN9A, MITD1, DHRS11, PI4KA, NDUFB2, ATP8B4, AIMP1, COP1, AMPD2, ALCAM, TBX19, KLHL1, LHX2, NUFIP1, ZBTB26, HAPLN3, FAM199X, EIF1AD, FOXJ1, PAX4, DGCR6L, FRG1BP, DGLUCY, TAFA2,
MMAB, C1R, STK32B, NAGA, TSEN2, UQCR10, APPL2, SSR4P1, LZTR1, EME2, GOLGA7, ISYNA1, CHP1, ERGIC1, AARSD1, NUS1, FCHSD1, ZYG11B, CD164, PRDM10, HSPBP1, GSTM3, SOD2, TMEM37, FA2H,
PHPT1, SLC16A10, ELK4, UBE2S, PAQR8, LRPAP1, XPO1, EPHB4, NSL1, MOAP1, DTWD2, NUP205, UBE2C, TSPAN12, TNR, CHGB, SNORA8, SNRPC, PTGR2, CDK11A, ATF6B, ZNF785, JPT1, TMEM97, ZC3HAV1L,
ZNF266, MGC45800, SLC16A9, RHOQ, NEK11, ATP5F1B, ZNF747, NOA1, PRPS2, PURA, MIR4736, KRT18, SSBP1, GAS2L1, POLR1H, ST6GALNAC6, MIR612, TTF2, LAPTM4A, DEDD, PCOLCE, PPID, HSCB, ACBD5, TOMM34,
BORCS7-ASMT, ANKRD34C, ZNF749, LOC729970, RBM26, SLC6A12, P3H2, NDUFB8, SEC24B-AS1, SRSF5, EPOR, SMC2, REPS1, ACOT13, ZBTB34, KRTAP8-1, H1-5, C14orf119, RAD23B, EFCAB7, MSANTD4, FBXO10, ARAP3, SEMA3F, CPSF2,
LGR4, ETV4, HINT2, DENR, MBD3, SNORA38, CTSD, TMED10, RBPJL, COX6A1, DIABLO, RUFY2, CNOT1, ZBTB5, CDIPT, CDK13, ICMT, PKNOX1, SYF2, GOT1, PRLHR, LRRC20, AHI1-DT, SNORA36C, ELP6,
TGDS, AP1G1, CCT8, VRK1, LIN52, RAD9B, MICALL2, YIPF1, PKD2L2, SNORD19, KNL1, STXBP2, PGP, CEP20, SNORD36B, LONP1, POLR3A, WDR91, CIB2, USP47, ZNF37A, VTI1A, PLK4, HPCAL1, MIR1182,
BHLHE22, EFCAB12, RFC1, IPO11, PCYT1A, ATP6V1H, HSP90B1, PGBD2, MIR3188, OARD1, JARID2, ATXN10, ATP6V1A, AAGAB, CLIP3, SWT1, CBX5, TOM1, PAPSS1, CHCHD1, SLC4A2, LGALS1, TLL2, SKIL, TMED1,
VIPAS39, LIMCH1, UPF3B, CHRNA10, KDM4A, ITPR2, ZMAT5, LRRC73, COMMD5, ATP6V0C, NRXN1, KLB, SERAC1, PSMG1, C1orf52, MIR451A, PLLP, MED1, FDXACB1, TBC1D13, FIP1L1, MEAK7, PIGP, MRFAP1, CORIN,
DDIT4, RAET1K, TRIP10, KRT8, ZNF510, RPRD2, LOC100652768, FRYL, MESP1, UNC50, PLAG1, LAMP1, ACTL7A, SCAF4, NOSIP, CASK, ARPC4-TTLL3, SPCS3, AUH, ATE1, ZNF189, COQ6, PPP1R13L, TMEM154, CPEB1,
PKP4, CFAP77, GPSM2, RAB5A, COPS7B, COPG2, DUS2, IMMP2L, GOLGA5, OPA1, RMDN1, SHC1, RAPGEF6, POLM, H2BC6, GINS4, ATG4C, NSG1, AFF1, METTL1, MLLT3, ATPAF2, ATP5PF, ZNF669, CERS5,
RNASEH2C, RFC4, SLC41A1, RPS27, ERGIC2, PIGB, AFMID, FGF6, MIR641, SERPINH1, RNF175, SNORD116-8, CMPK2, ADAMTS5, KLF1, CTU1, SLC27A1, RIC1, TRNT1, RNF148, SLITRK1, SNTG1, MINDY4, LSG1, DAB2IP,
RNF217-AS1, XYLB, SNORD21, C19orf33, MGST3, SSX2IP, GPRIN2, MIR4273, NDUFV2, CDCA4, IDH2, THAP5, DMAC2, ZNF319, SMARCA4, TGIF2, DCDC2B, HNRNPA3, LINC00323, FANCA, DLGAP5, PPM1G, KGD4, SNORD1B, ITPR1,
ZFYVE27, SHFL, PCNP, ARF4, THAP3, UQCRC2, LMO2, TMED9, ZNF707, SPEN, RMND1, FAH, SCAMP1, ADCK5, SLC39A9, LOC100289230, C15orf61, ZNF160, SAFB2, TRIM38, ZNF142, INTS3, RAP2C, VPS39, PTGES2,
SNORA70, KRI1, PPP2CA, PPP1CB, ZNF48, CDK6, MIR7-2, H3C8, SMIM11, USP16, FRMPD1, WASF1, ZNF207, BRD10, PARD6A, TIGD2, SNORA25, BRCA1, MLXIP, RNF113A, FKBP15, TOMM5, PSMD12, ZNF584, EFL1,
GPR143, TEAD4, STK10, NCOA5, COMMD10, THOC2, PTCD2, LCN10, H1-4, MRPS15, BEND6, LRRC4C, FNTA, BAZ1A, MIR4322, MTMR9LP, HYCC2, NEMP1, ANKRD49, EBPL, MYNN, DNAAF5, NUP133, ANG, CHD8,
OXSM, SNORD83A, TRIM32, SP9, LEPROTL1, GIGYF2, PGAM1, PLEKHJ1, LPXN, CDC123, STT3A, NDP, LSM7, ZCCHC9, CWC25, USP22, HMG20B, NPM1, GLIPR2, KLHDC4, ZC3HC1, INTS6, SNORD50A, CENPS, MIR935,
MRPL1, HELQ, ZNF93, ATL2, MRPS28, HTATSF1, FBXO46, HERC1, SNORA72, PCA3, HEATR1, MTERF4, AP3B1, PHLDB1, ZWINT, NDUFAB1, PRPF40A, NUDT8, HMGN3, MIR4656, LOC100505715, PJVK, ZFAS1, HSD17B6, DICER1-AS1,
QKI, SLC27A3, TIMCC, LOC145783, NXNL2, FXR1, MKNK2, AP5S1, CES3, MIRLET7A3, HFM1, PHC3, LOC100128239, STAU2, ERAS, ZNF174, PCP4, RILPL1, PARS2, TRIT1, POC1B-GALNT4, IARS1, GRK6, ADHFE1, SNORA44,
EIF6, TAB1, GPC6, DHX8, RFC2, KSR2, INTS6L, CUL5, C2orf69, TMEM39A, SDHAF4, PDHB, KIF20B, MTARC1, FUS, NACA, BUB1B, C4orf46, SNORA41, KRTAP12-2, LIN54, DNAJC9-AS1, SLC25A28, UBE2T, SLC7A6OS,
SEMA7A, ROCK1P1, DCAF1, DDX25, ARPC1A, APOE, SLC9A1, SPDYC, UXT, CHMP4B, RPL19, COMMD4, CDK17, TBCA, ENOPH1, SNRPF, QTRT2, SNORD9, MIR3177, GTSE1, CRCP, CAPNS1, RPS15, KCNS3, DMTN,
FBXW7, CCSER2, ELL3, OSBPL6, XRCC4, H4C9, TOGARAM1, PPP1R37, WARS1, LRRC57, WDR19, ROGDI, DLG1, WDR26, NLGN1, LPIN1, RTF1, GADD45A, S100A11, AP1S2, TCAIM, DNASE1L2, TMX2-CTNND1, NEK3, KLF10,
KRTCAP3, SLC35D4, SLC23A3, FYTTD1, DNAJB12, ZNF850, FNDC5, ASB13, FAAH, ZSCAN30, RPP25L, ARK2N, WDR27, LGALS14, IBTK, MORC3, SDHD, AIDA, SELENOT, NRIP3, MIR718, SMPD4, NF1, YES1, JADE1,
CTSK, SNORA51, SGTA, LINC01618, TTBK2, CDC27, KCTD13, HSD11B1L, STX10, ADM, CNGA4, S1PR2, PPM1M, TSLIG3B, PIGF, TM6SF2, FAM120AOS, HIP1R, ARHGAP9, MYO5A, CINP, CCDC137, BRAP, MYO18A, PPP2R1B,
ART3, PEX2, CHAF1A, H4C4, ZG16B, PARP3, MCM3AP, ST20-AS1, RELCH, GGCT, MIR1225, NR2C1, PAPPA, N4BP3, SNUPN, SYNGR1, NME1, MKRN2, CDC5L, CPT1B, SLC2A11, FYN, CHST4, SNORD87, DYNLT2,
NRAS, SELENOS, TFRC, TNFRSF10D, DDIAS, CASKIN2, EDA, TIFA, TRMT13, L3MBTL2, SETD5, WDR89, PBX3, TRIM65, NBAS, RPS6KA4, ARHGEF1, MIR760, RAD51C, RFFL, RNF7, GRK5, RARA, SRFBP1, ITM2C
